Gene set: Glycogen storage disease type 6
Species: Homo sapiens
Database: Enrichr library Rare Diseases AutoRIF ARCHS4 Predictions
Set type: genes associated with a disease
Resource: https://amp.pharm.mssm.edu/geneshot/

Genes (200):
A2M, ABCD1, ACADVL, ACSL1, ACSM5, AGPAT3, AGT, AKT1S1, ALB, ALDH4A1, AMBP, ANAPC2, ANG, ANO6, ANXA11, APH1A, APOA5, APOC1, APOC4-APOC2, APOH, ARAP1, ARG1, ARHGEF10L, ARHGEF11, ASGR2,
ASL, ATRN, BAG6, BCL3, C1RL, C2, C3, C4A, C8A, C8B, CAPNS1, CEBPB, CERS2, CFB, CHMP4B, CHPF2, CLCN7, CLPTM1, CLUH, CPB2, CRAT, CTDSP1, CTSA, CTSD, CTSZ,
CYP27A1, DNASE1L1, DNM2, EHBP1L1, EPHX1, ESRRA, F11, F2, F5, F7, FCGRT, FGA, FGB, FGL1, FLII, FTCD, FURIN, GAA, GAK, GJB1, GLUD1, GLYCTK, GNS, GRINA, GRN,
H6PD, HDLBP, HGD, HPN, HPR, HPX, IGF2R, IL13RA1, ILRUN, INF2, INPPL1, ISY1-RAB43, ITIH1, ITIH2, ITIH3, ITIH4, KHNYN, KIAA2013, KIF1C, LAMP1, LASP1, LDHD, LRP10, LRP5, MAN2B1,
MAPKAPK2, MAT1A, MBL2, MGAT1, MGAT4B, MINK1, MOGS, MST1, MST1P2, MYO18A, MYO9B, NAGLU, NDST1, NFE2L1, NOMO1, NOMO2, NOP9, NUCB1, OAF, OGDH, OGFR, ORM1, ORM2, P4HB, PACSIN2,
PAH, PC, PCK2, PCYT2, PGM1, PLEKHM2, PLG, PLXNB2, PNPLA6, POR, PPP6R2, PRKACA, PROC, PRODH2, PSAP, RAB35, RAB5C, RAPGEF1, RP5-966M1.6, RRBP1, RUSF1, RXRA, SBNO2, SDF4, SEC16B,
SEC61A1, SELENOP, SEPHS2, SEPTIN9, SERPINA1, SERPIND1, SERPINF2, SLC12A4, SLC16A3, SLC38A10, SLC38A3, SLC39A14, SLC39A7, SLC4A2, SNTB1, SQSTM1, STBD1, STK40, SUPT6H, SURF4, TAOK2, TBC1D2B, TCIRG1, TF, TFE3,
TGOLN2, TLN1, TM9SF4, TMBIM1, TMEM127, TMEM63B, TNFRSF1A, TNIP1, TNS3, TOM1, TPCN1, TPP1, TRIM25, TRIP10, UGT2B10, UGT2B7, UPF1, USF2, VTN, WDR81, WDTC1, ZDHHC5, ZNF710, ZNF865, ZSWIM8
